glycyl-tRNA aminoacylation
Dictyostelium discoideum, Gene Ontology annotations

The process of coupling glycine to glycyl-tRNA, catalyzed by glycyl-tRNA synthetase. The glycyll-tRNA synthetase is a class-II synthetase. The activated amino acid is transferred to the 3'-OH group of a glycine-accepting tRNA.

Identifier: GO:0006426
Parent terms: is a tRNA aminoacylation for protein translation
Child terms with annotated genes: mitochondrial glycyl-tRNA aminoacylation (1)
Aspect: biological process
Evidence codes: IEA electronic annotation; ISS sequence or structural similarity

Genes annotated directly (1):
- glyS (glycine-tRNA ligase): acts upstream of or within, ISS | involved in, IEA
